microRNA set: cyclin binding (GO:0030332)
Species: Homo sapiens
Database: miEAA, GO Annotations indirect mature

microRNAs (897):
hsa-let-7a-3p, hsa-let-7a-5p, hsa-let-7b-3p, hsa-let-7b-5p, hsa-let-7c-5p, hsa-let-7d-5p, hsa-let-7e-5p, hsa-let-7f-1-3p, hsa-let-7f-2-3p, hsa-let-7f-5p, hsa-let-7g-5p, hsa-let-7i-5p, hsa-miR-1-3p, hsa-miR-1-5p, hsa-miR-100-5p, hsa-miR-101-3p, hsa-miR-103a-3p, hsa-miR-105-5p, hsa-miR-106a-3p, hsa-miR-106a-5p, hsa-miR-106b-5p, hsa-miR-107, hsa-miR-10a-5p, hsa-miR-10b-5p, hsa-miR-1179,
hsa-miR-1180-3p, hsa-miR-1185-1-3p, hsa-miR-1185-2-3p, hsa-miR-1185-5p, hsa-miR-1197, hsa-miR-1207-5p, hsa-miR-122-5p, hsa-miR-1226-3p, hsa-miR-1226-5p, hsa-miR-1229-3p, hsa-miR-122b-5p, hsa-miR-1233-5p, hsa-miR-1236-3p, hsa-miR-1237-5p, hsa-miR-124-3p, hsa-miR-1248, hsa-miR-1249-3p, hsa-miR-1249-5p, hsa-miR-125a-3p, hsa-miR-125a-5p, hsa-miR-1260b, hsa-miR-1265, hsa-miR-1266-3p, hsa-miR-1267, hsa-miR-1273h-5p,
hsa-miR-1277-5p, hsa-miR-128-3p, hsa-miR-1288-3p, hsa-miR-1288-5p, hsa-miR-129-2-3p, hsa-miR-129-5p, hsa-miR-1293, hsa-miR-1295b-3p, hsa-miR-1296-5p, hsa-miR-1298-5p, hsa-miR-1302, hsa-miR-1303, hsa-miR-1304-5p, hsa-miR-1306-3p, hsa-miR-1307-3p, hsa-miR-130a-3p, hsa-miR-130b-3p, hsa-miR-130b-5p, hsa-miR-132-3p, hsa-miR-1321, hsa-miR-133a-3p, hsa-miR-133b, hsa-miR-1343-3p, hsa-miR-1343-5p, hsa-miR-137-3p,
hsa-miR-140-3p, hsa-miR-142-3p, hsa-miR-144-3p, hsa-miR-145-5p, hsa-miR-146a-5p, hsa-miR-146b-5p, hsa-miR-1471, hsa-miR-147a, hsa-miR-148a-3p, hsa-miR-148a-5p, hsa-miR-148b-3p, hsa-miR-149-3p, hsa-miR-150-5p, hsa-miR-152-3p, hsa-miR-153-3p, hsa-miR-1537-5p, hsa-miR-155-3p, hsa-miR-155-5p, hsa-miR-15a-5p, hsa-miR-15b-5p, hsa-miR-16-5p, hsa-miR-17-5p, hsa-miR-181a-5p, hsa-miR-181b-5p, hsa-miR-182-3p,
hsa-miR-182-5p, hsa-miR-1825, hsa-miR-1827, hsa-miR-183-3p, hsa-miR-183-5p, hsa-miR-185-5p, hsa-miR-186-3p, hsa-miR-186-5p, hsa-miR-187-5p, hsa-miR-18a-3p, hsa-miR-18a-5p, hsa-miR-1908-5p, hsa-miR-1909-3p, hsa-miR-1909-5p, hsa-miR-190a-3p, hsa-miR-190a-5p, hsa-miR-191-5p, hsa-miR-1910-3p, hsa-miR-1911-3p, hsa-miR-1914-3p, hsa-miR-192-5p, hsa-miR-193a-3p, hsa-miR-193b-3p, hsa-miR-194-5p, hsa-miR-195-3p,
hsa-miR-195-5p, hsa-miR-196a-3p, hsa-miR-196a-5p, hsa-miR-196b-5p, hsa-miR-197-3p, hsa-miR-1972, hsa-miR-198, hsa-miR-19a-3p, hsa-miR-19b-3p, hsa-miR-200a-3p, hsa-miR-200b-3p, hsa-miR-200c-3p, hsa-miR-202-3p, hsa-miR-203a-3p, hsa-miR-203a-5p, hsa-miR-204-5p, hsa-miR-205-5p, hsa-miR-2052, hsa-miR-2053, hsa-miR-2054, hsa-miR-206, hsa-miR-208a-3p, hsa-miR-208b-3p, hsa-miR-20a-5p, hsa-miR-20b-3p,
hsa-miR-20b-5p, hsa-miR-21-5p, hsa-miR-211-3p, hsa-miR-211-5p, hsa-miR-2110, hsa-miR-2115-5p, hsa-miR-2116-3p, hsa-miR-212-3p, hsa-miR-212-5p, hsa-miR-214-3p, hsa-miR-214-5p, hsa-miR-215-5p, hsa-miR-216a-5p, hsa-miR-216b-5p, hsa-miR-218-5p, hsa-miR-219a-2-3p, hsa-miR-219b-5p, hsa-miR-22-3p, hsa-miR-221-3p, hsa-miR-221-5p, hsa-miR-222-3p, hsa-miR-223-3p, hsa-miR-223-5p, hsa-miR-2277-3p, hsa-miR-2355-5p,
hsa-miR-23b-3p, hsa-miR-24-3p, hsa-miR-25-3p, hsa-miR-2681-5p, hsa-miR-2682-5p, hsa-miR-26a-5p, hsa-miR-26b-5p, hsa-miR-27a-3p, hsa-miR-28-5p, hsa-miR-2909, hsa-miR-296-3p, hsa-miR-298, hsa-miR-299-5p, hsa-miR-29a-3p, hsa-miR-29b-2-5p, hsa-miR-29b-3p, hsa-miR-29c-3p, hsa-miR-301a-3p, hsa-miR-301a-5p, hsa-miR-301b-3p, hsa-miR-301b-5p, hsa-miR-302a-3p, hsa-miR-302b-3p, hsa-miR-302b-5p, hsa-miR-302c-3p,
hsa-miR-302c-5p, hsa-miR-302d-3p, hsa-miR-302d-5p, hsa-miR-302f, hsa-miR-3064-5p, hsa-miR-3065-5p, hsa-miR-3074-5p, hsa-miR-30a-3p, hsa-miR-30b-3p, hsa-miR-30c-2-3p, hsa-miR-30d-3p, hsa-miR-30e-3p, hsa-miR-31-5p, hsa-miR-3120-3p, hsa-miR-3122, hsa-miR-3124-3p, hsa-miR-3125, hsa-miR-3130-5p, hsa-miR-3135b, hsa-miR-3137, hsa-miR-3138, hsa-miR-3139, hsa-miR-3140-3p, hsa-miR-3141, hsa-miR-3147,
hsa-miR-3148, hsa-miR-3150a-3p, hsa-miR-3150b-3p, hsa-miR-3158-3p, hsa-miR-3159, hsa-miR-3160-3p, hsa-miR-3161, hsa-miR-3169, hsa-miR-3170, hsa-miR-3175, hsa-miR-3180, hsa-miR-3180-3p, hsa-miR-3184-5p, hsa-miR-3189-3p, hsa-miR-3192-5p, hsa-miR-3194-3p, hsa-miR-3196, hsa-miR-32-5p, hsa-miR-3202, hsa-miR-320a-3p, hsa-miR-323a-3p, hsa-miR-323a-5p, hsa-miR-324-3p, hsa-miR-324-5p, hsa-miR-326,
hsa-miR-328-5p, hsa-miR-329-3p, hsa-miR-329-5p, hsa-miR-335-3p, hsa-miR-335-5p, hsa-miR-339-5p, hsa-miR-33b-3p, hsa-miR-340-5p, hsa-miR-342-3p, hsa-miR-345-3p, hsa-miR-345-5p, hsa-miR-34a-3p, hsa-miR-34a-5p, hsa-miR-34b-3p, hsa-miR-34b-5p, hsa-miR-34c-5p, hsa-miR-3529-3p, hsa-miR-3605-5p, hsa-miR-3606-3p, hsa-miR-361-5p, hsa-miR-3613-3p, hsa-miR-3613-5p, hsa-miR-3616-3p, hsa-miR-3617-3p, hsa-miR-3617-5p,
hsa-miR-3619-5p, hsa-miR-362-3p, hsa-miR-362-5p, hsa-miR-3622b-5p, hsa-miR-363-3p, hsa-miR-3650, hsa-miR-3652, hsa-miR-3658, hsa-miR-3659, hsa-miR-365a-3p, hsa-miR-365b-3p, hsa-miR-3663-3p, hsa-miR-3664-5p, hsa-miR-3665, hsa-miR-3666, hsa-miR-3667-5p, hsa-miR-3668, hsa-miR-367-3p, hsa-miR-367-5p, hsa-miR-3671, hsa-miR-3672, hsa-miR-3679-5p, hsa-miR-3685, hsa-miR-3688-5p, hsa-miR-3689a-3p,
hsa-miR-3689b-3p, hsa-miR-3689c, hsa-miR-3689d, hsa-miR-370-3p, hsa-miR-3714, hsa-miR-371a-5p, hsa-miR-371b-5p, hsa-miR-372-3p, hsa-miR-372-5p, hsa-miR-373-5p, hsa-miR-375-3p, hsa-miR-376a-2-5p, hsa-miR-376a-3p, hsa-miR-376a-5p, hsa-miR-376c-3p, hsa-miR-378a-3p, hsa-miR-378a-5p, hsa-miR-379-3p, hsa-miR-380-3p, hsa-miR-384, hsa-miR-3910, hsa-miR-3911, hsa-miR-3912-5p, hsa-miR-3913-5p, hsa-miR-3915,
hsa-miR-3916, hsa-miR-3922-5p, hsa-miR-3926, hsa-miR-3927-3p, hsa-miR-3928-3p, hsa-miR-3929, hsa-miR-3934-5p, hsa-miR-3935, hsa-miR-3937, hsa-miR-3941, hsa-miR-3973, hsa-miR-410-3p, hsa-miR-411-3p, hsa-miR-423-3p, hsa-miR-423-5p, hsa-miR-424-5p, hsa-miR-4252, hsa-miR-4254, hsa-miR-4255, hsa-miR-4256, hsa-miR-4257, hsa-miR-4260, hsa-miR-4265, hsa-miR-4267, hsa-miR-4268,
hsa-miR-4269, hsa-miR-4270, hsa-miR-4271, hsa-miR-4276, hsa-miR-4281, hsa-miR-4282, hsa-miR-4284, hsa-miR-4287, hsa-miR-4289, hsa-miR-429, hsa-miR-4290, hsa-miR-4291, hsa-miR-4295, hsa-miR-4296, hsa-miR-4298, hsa-miR-4306, hsa-miR-431-5p, hsa-miR-4310, hsa-miR-4311, hsa-miR-4322, hsa-miR-4326, hsa-miR-4328, hsa-miR-4329, hsa-miR-4418, hsa-miR-4421,
hsa-miR-4423-5p, hsa-miR-4425, hsa-miR-4426, hsa-miR-4428, hsa-miR-4430, hsa-miR-4434, hsa-miR-4436a, hsa-miR-4436b-3p, hsa-miR-4441, hsa-miR-4443, hsa-miR-4446-3p, hsa-miR-4455, hsa-miR-4458, hsa-miR-4463, hsa-miR-4464, hsa-miR-4468, hsa-miR-4478, hsa-miR-448, hsa-miR-4482-5p, hsa-miR-4483, hsa-miR-4487, hsa-miR-4488, hsa-miR-4491, hsa-miR-4492, hsa-miR-4495,
hsa-miR-4498, hsa-miR-449a, hsa-miR-449b-3p, hsa-miR-449b-5p, hsa-miR-449c-5p, hsa-miR-4500, hsa-miR-4504, hsa-miR-4505, hsa-miR-450a-2-3p, hsa-miR-450b-3p, hsa-miR-4510, hsa-miR-4514, hsa-miR-4516, hsa-miR-451b, hsa-miR-452-5p, hsa-miR-4524a-3p, hsa-miR-4527, hsa-miR-4530, hsa-miR-4531, hsa-miR-4533, hsa-miR-4534, hsa-miR-4537, hsa-miR-454-3p, hsa-miR-455-3p, hsa-miR-455-5p,
hsa-miR-4632-5p, hsa-miR-4633-3p, hsa-miR-4638-5p, hsa-miR-4639-5p, hsa-miR-4643, hsa-miR-4644, hsa-miR-4645-5p, hsa-miR-4647, hsa-miR-4648, hsa-miR-4650-3p, hsa-miR-4652-3p, hsa-miR-4654, hsa-miR-4657, hsa-miR-4658, hsa-miR-4659a-3p, hsa-miR-4659b-3p, hsa-miR-4662b, hsa-miR-4667-5p, hsa-miR-4668-5p, hsa-miR-4670-3p, hsa-miR-4672, hsa-miR-4673, hsa-miR-4676-3p, hsa-miR-4676-5p, hsa-miR-4680-3p,
hsa-miR-4681, hsa-miR-4682, hsa-miR-4685-3p, hsa-miR-4689, hsa-miR-4690-3p, hsa-miR-4691-3p, hsa-miR-4692, hsa-miR-4693-3p, hsa-miR-4695-3p, hsa-miR-4696, hsa-miR-4697-5p, hsa-miR-4698, hsa-miR-4700-3p, hsa-miR-4700-5p, hsa-miR-4701-5p, hsa-miR-4705, hsa-miR-4713-5p, hsa-miR-4714-5p, hsa-miR-4717-3p, hsa-miR-4717-5p, hsa-miR-4718, hsa-miR-4719, hsa-miR-4721, hsa-miR-4724-5p, hsa-miR-4725-3p,
hsa-miR-4725-5p, hsa-miR-4728-5p, hsa-miR-4729, hsa-miR-4731-5p, hsa-miR-4732-5p, hsa-miR-4739, hsa-miR-4742-5p, hsa-miR-4743-3p, hsa-miR-4747-3p, hsa-miR-4747-5p, hsa-miR-4748, hsa-miR-4750-3p, hsa-miR-4753-3p, hsa-miR-4753-5p, hsa-miR-4756-5p, hsa-miR-4760-5p, hsa-miR-4761-5p, hsa-miR-4762-5p, hsa-miR-4763-3p, hsa-miR-4769-5p, hsa-miR-4772-5p, hsa-miR-4773, hsa-miR-4778-3p, hsa-miR-4784, hsa-miR-4789-5p,
hsa-miR-4796-3p, hsa-miR-483-3p, hsa-miR-484, hsa-miR-485-5p, hsa-miR-486-3p, hsa-miR-486-5p, hsa-miR-487a-5p, hsa-miR-487b-5p, hsa-miR-488-5p, hsa-miR-491-3p, hsa-miR-491-5p, hsa-miR-493-5p, hsa-miR-494-3p, hsa-miR-495-3p, hsa-miR-497-3p, hsa-miR-497-5p, hsa-miR-498-5p, hsa-miR-4999-5p, hsa-miR-499a-5p, hsa-miR-5000-3p, hsa-miR-5001-5p, hsa-miR-5002-5p, hsa-miR-5008-5p, hsa-miR-500b-3p, hsa-miR-500b-5p,
hsa-miR-501-3p, hsa-miR-5011-5p, hsa-miR-502-3p, hsa-miR-503-5p, hsa-miR-504-3p, hsa-miR-504-5p, hsa-miR-505-3p, hsa-miR-505-5p, hsa-miR-506-3p, hsa-miR-506-5p, hsa-miR-5088-3p, hsa-miR-5088-5p, hsa-miR-509-3-5p, hsa-miR-509-5p, hsa-miR-5091, hsa-miR-510-3p, hsa-miR-512-5p, hsa-miR-513a-3p, hsa-miR-513b-3p, hsa-miR-513c-3p, hsa-miR-514a-5p, hsa-miR-515-3p, hsa-miR-5186, hsa-miR-5191, hsa-miR-5194,
hsa-miR-5195-3p, hsa-miR-5196-5p, hsa-miR-5197-5p, hsa-miR-519a-3p, hsa-miR-519b-3p, hsa-miR-519c-3p, hsa-miR-519d-3p, hsa-miR-519e-3p, hsa-miR-520a-3p, hsa-miR-520b-3p, hsa-miR-520f-3p, hsa-miR-520g-3p, hsa-miR-520h, hsa-miR-524-5p, hsa-miR-532-3p, hsa-miR-539-5p, hsa-miR-541-5p, hsa-miR-542-3p, hsa-miR-544b, hsa-miR-545-3p, hsa-miR-545-5p, hsa-miR-548a-5p, hsa-miR-548aa, hsa-miR-548ab, hsa-miR-548ac,
hsa-miR-548ad-5p, hsa-miR-548ae-3p, hsa-miR-548ae-5p, hsa-miR-548ag, hsa-miR-548ah-3p, hsa-miR-548ai, hsa-miR-548aj-3p, hsa-miR-548ak, hsa-miR-548am-3p, hsa-miR-548am-5p, hsa-miR-548ap-3p, hsa-miR-548ap-5p, hsa-miR-548aq-3p, hsa-miR-548aq-5p, hsa-miR-548ar-5p, hsa-miR-548as-3p, hsa-miR-548as-5p, hsa-miR-548at-3p, hsa-miR-548au-5p, hsa-miR-548av-5p, hsa-miR-548ay-3p, hsa-miR-548ay-5p, hsa-miR-548b-5p, hsa-miR-548ba, hsa-miR-548bb-3p,
hsa-miR-548bb-5p, hsa-miR-548c-3p, hsa-miR-548c-5p, hsa-miR-548d-3p, hsa-miR-548d-5p, hsa-miR-548e-3p, hsa-miR-548h-3p, hsa-miR-548h-5p, hsa-miR-548i, hsa-miR-548j-3p, hsa-miR-548j-5p, hsa-miR-548k, hsa-miR-548l, hsa-miR-548m, hsa-miR-548n, hsa-miR-548o-5p, hsa-miR-548p, hsa-miR-548t-3p, hsa-miR-548v, hsa-miR-548w, hsa-miR-548x-3p, hsa-miR-548y, hsa-miR-548z, hsa-miR-551b-5p, hsa-miR-556-3p,
hsa-miR-5571-5p, hsa-miR-5572, hsa-miR-558, hsa-miR-5581-3p, hsa-miR-5582-5p, hsa-miR-5584-5p, hsa-miR-5585-5p, hsa-miR-5587-5p, hsa-miR-559, hsa-miR-5591-3p, hsa-miR-561-3p, hsa-miR-561-5p, hsa-miR-567, hsa-miR-5681a, hsa-miR-5682, hsa-miR-5685, hsa-miR-5688, hsa-miR-5691, hsa-miR-5694, hsa-miR-5696, hsa-miR-5699-3p, hsa-miR-570-3p, hsa-miR-570-5p, hsa-miR-5701, hsa-miR-5703,
hsa-miR-572, hsa-miR-5739, hsa-miR-574-5p, hsa-miR-575, hsa-miR-576-5p, hsa-miR-578, hsa-miR-5787, hsa-miR-579-3p, hsa-miR-581, hsa-miR-582-5p, hsa-miR-583, hsa-miR-588, hsa-miR-589-3p, hsa-miR-590-3p, hsa-miR-599, hsa-miR-603, hsa-miR-607, hsa-miR-6074, hsa-miR-6089, hsa-miR-6124, hsa-miR-6127, hsa-miR-6129, hsa-miR-613, hsa-miR-6130, hsa-miR-6132,
hsa-miR-6133, hsa-miR-615-3p, hsa-miR-615-5p, hsa-miR-616-3p, hsa-miR-616-5p, hsa-miR-619-3p, hsa-miR-621, hsa-miR-622, hsa-miR-624-5p, hsa-miR-637, hsa-miR-638, hsa-miR-639, hsa-miR-640, hsa-miR-641, hsa-miR-642a-3p, hsa-miR-642b-3p, hsa-miR-644a, hsa-miR-645, hsa-miR-646, hsa-miR-6500-5p, hsa-miR-6501-3p, hsa-miR-6501-5p, hsa-miR-6503-5p, hsa-miR-6504-5p, hsa-miR-6507-5p,
hsa-miR-6508-3p, hsa-miR-651-3p, hsa-miR-6510-5p, hsa-miR-6511a-5p, hsa-miR-6515-3p, hsa-miR-6515-5p, hsa-miR-654-3p, hsa-miR-656-3p, hsa-miR-657, hsa-miR-659-3p, hsa-miR-660-5p, hsa-miR-663a, hsa-miR-664a-3p, hsa-miR-664b-3p, hsa-miR-665, hsa-miR-670-3p, hsa-miR-671-5p, hsa-miR-6715b-5p, hsa-miR-6716-3p, hsa-miR-6721-5p, hsa-miR-6722-3p, hsa-miR-6732-5p, hsa-miR-6734-3p, hsa-miR-6734-5p, hsa-miR-6735-5p,
hsa-miR-6737-5p, hsa-miR-6738-5p, hsa-miR-6740-5p, hsa-miR-6741-3p, hsa-miR-6747-5p, hsa-miR-6749-5p, hsa-miR-6752-3p, hsa-miR-6752-5p, hsa-miR-6753-3p, hsa-miR-6753-5p, hsa-miR-6754-5p, hsa-miR-6757-3p, hsa-miR-6758-5p, hsa-miR-6759-5p, hsa-miR-6761-5p, hsa-miR-6763-5p, hsa-miR-6765-3p, hsa-miR-6765-5p, hsa-miR-6768-3p, hsa-miR-6768-5p, hsa-miR-6778-5p, hsa-miR-6779-3p, hsa-miR-6779-5p, hsa-miR-6780a-5p, hsa-miR-6780b-5p,
hsa-miR-6782-3p, hsa-miR-6782-5p, hsa-miR-6783-3p, hsa-miR-6783-5p, hsa-miR-6785-5p, hsa-miR-6787-5p, hsa-miR-6790-3p, hsa-miR-6790-5p, hsa-miR-6793-3p, hsa-miR-6794-3p, hsa-miR-6795-5p, hsa-miR-6796-5p, hsa-miR-6797-5p, hsa-miR-6798-5p, hsa-miR-6799-5p, hsa-miR-6800-5p, hsa-miR-6801-5p, hsa-miR-6802-5p, hsa-miR-6803-3p, hsa-miR-6804-3p, hsa-miR-6804-5p, hsa-miR-6805-3p, hsa-miR-6805-5p, hsa-miR-6809-3p, hsa-miR-6812-5p,
hsa-miR-6815-5p, hsa-miR-6816-5p, hsa-miR-6818-5p, hsa-miR-6819-5p, hsa-miR-6821-3p, hsa-miR-6823-5p, hsa-miR-6825-5p, hsa-miR-6827-5p, hsa-miR-6828-3p, hsa-miR-6831-5p, hsa-miR-6832-3p, hsa-miR-6832-5p, hsa-miR-6834-5p, hsa-miR-6836-5p, hsa-miR-6838-5p, hsa-miR-6841-5p, hsa-miR-6842-5p, hsa-miR-6847-5p, hsa-miR-6849-3p, hsa-miR-6851-5p, hsa-miR-6854-5p, hsa-miR-6855-5p, hsa-miR-6856-3p, hsa-miR-6856-5p, hsa-miR-6858-5p,
hsa-miR-6859-5p, hsa-miR-6864-3p, hsa-miR-6865-5p, hsa-miR-6866-5p, hsa-miR-6867-5p, hsa-miR-6868-5p, hsa-miR-6871-3p, hsa-miR-6872-3p, hsa-miR-6873-5p, hsa-miR-6874-5p, hsa-miR-6875-3p, hsa-miR-6878-3p, hsa-miR-6879-5p, hsa-miR-6880-5p, hsa-miR-6882-3p, hsa-miR-6883-5p, hsa-miR-6884-3p, hsa-miR-6884-5p, hsa-miR-6885-5p, hsa-miR-6886-3p, hsa-miR-6887-3p, hsa-miR-6887-5p, hsa-miR-6893-3p, hsa-miR-6894-5p, hsa-miR-708-5p,
hsa-miR-7106-5p, hsa-miR-7107-3p, hsa-miR-7109-5p, hsa-miR-711, hsa-miR-7110-5p, hsa-miR-7151-3p, hsa-miR-7151-5p, hsa-miR-7152-5p, hsa-miR-7153-3p, hsa-miR-7154-3p, hsa-miR-7157-5p, hsa-miR-7162-3p, hsa-miR-744-3p, hsa-miR-744-5p, hsa-miR-761, hsa-miR-762, hsa-miR-764, hsa-miR-765, hsa-miR-766-3p, hsa-miR-766-5p, hsa-miR-767-3p, hsa-miR-767-5p, hsa-miR-769-3p, hsa-miR-770-5p, hsa-miR-7704,
hsa-miR-7843-5p, hsa-miR-7847-3p, hsa-miR-7849-3p, hsa-miR-7852-3p, hsa-miR-7853-5p, hsa-miR-7855-5p, hsa-miR-7974, hsa-miR-7976, hsa-miR-7977, hsa-miR-8054, hsa-miR-8060, hsa-miR-8061, hsa-miR-8064, hsa-miR-8071, hsa-miR-8073, hsa-miR-8078, hsa-miR-8082, hsa-miR-8089, hsa-miR-8485, hsa-miR-873-3p, hsa-miR-873-5p, hsa-miR-876-3p, hsa-miR-877-3p, hsa-miR-877-5p, hsa-miR-885-3p,
hsa-miR-885-5p, hsa-miR-888-5p, hsa-miR-891a-3p, hsa-miR-892b, hsa-miR-892c-3p, hsa-miR-892c-5p, hsa-miR-9-5p, hsa-miR-922, hsa-miR-92a-1-5p, hsa-miR-92a-3p, hsa-miR-92b-3p, hsa-miR-93-5p, hsa-miR-935, hsa-miR-938, hsa-miR-939-5p, hsa-miR-941, hsa-miR-942-5p, hsa-miR-95-3p, hsa-miR-9500, hsa-miR-96-5p, hsa-miR-98-3p, hsa-miR-98-5p
